# ECA iModulon

Organism: Escherichia coli K-12 MG1655
Source: iModulonDB, dataset precise815
Method: independent component analysis of an RNA expression compendium
Expression variance explained: 0.65%

Member genes:
- rsxD (b1630): SoxR [2Fe-2S] reducing system protein RsxD [Energy production and conversion]
- rsxG (b1631): SoxR [2Fe-2S] reducing system protein RsxG [Energy production and conversion]
- rsxE (b1632): SoxR [2Fe-2S] reducing system protein RsxE [Energy production and conversion]
- trmH (b3651): tRNA (Gm18) 2'-O-methyltransferase [Translation, ribosomal structure and biogenesis]
- recG (b3652): ATP-dependent DNA helicase RecG [Replication, recombination and repair]
- wecB (b3786): UDP-N-acetylglucosamine 2-epimerase [Cell wall/membrane/envelope biogenesis]
- wecC (b3787): UDP-N-acetyl-D-mannosamine dehydrogenase [Cell wall/membrane/envelope biogenesis]
- rffG (b3788): dTDP-glucose 4,6-dehydratase 2 [Cell wall/membrane/envelope biogenesis]
- rffH (b3789): dTDP-glucose pyrophosphorylase 2 [Coenzyme transport and metabolism]
- rffC (b3790): dTDP-4-amino-4,6-dideoxy-D-galactose acyltransferase [Transcription]

Category: Extracellular Structures
